Transcription factor: ZNF45 (zinc finger protein 45)
Species: Homo sapiens
Database: ChEA3 tissue library, endocrine glands
Content: genes co-expressed with the factor in samples of this tissue

Co-expressed genes (300):
RP11-471L13.3, RPS27AP3, NUTF2P2, RP11-248J23.5, TADA1, SINHCAFP1, ELL3, RP11-395C3.1, RP11-403P14.1, RP11-274M17.1, RP11-22B10.3, RP11-114F3.2, MFSD1P1, RP11-641C17.4, HUS1B, DUX4L16, RPL30P13, RP11-318G8.2, CTD-2555K7.1, NDUFB1P2, GTF2F2P1, RPS7P7, HNRNPA1P18, PPIAP30, CTBP2P4,
OR10R1P, RP11-548N1.1, MYL6P4, BIRC8, RNPS1P1, RP11-791G16.4, LA16C-349E11.1, TATDN2P1, RPL13AP17, RP11-355K23B.1, RP11-229M1.2, C9, CBX3P4, CCT7P1, CTB-152G17.4, RP11-248E9.7, OR52R1, PRELID3BP11, RP11-540B6.2, RPL15P1, RP11-10D7.5, RP5-837J1.1, HMGN2P25, RPS5P3, SUMO2P10,
AC017078.1, AC125238.2, HMGN1P4, GABRA4, RP4-612C19.1, RPS3AP35, HNRNPA1P52, MORF4L1P5, AC013410.1, RP11-710E1.1, AC005229.7, CTD-2562G15.2, NPM1P28, AC079305.5, FNTAP1, RP11-925D8.1, HNRNPA3P10, RP11-255I10.1, RPL31P41, RP11-555H23.1, CTD-2538A21.1, PIGPP3, TPT1P12, ARHGAP42P1, COX6CP7,
RPL7L1P1, PRDX2P2, RP1-253B10.1, RP11-750I4.2, RP13-225O21.5, RP11-276H19.4, RP11-19J5.1, RPL35AP19, ELOCP32, KRT18P58, RARRES2P11, RP11-402P6.3, RP11-402P6.4, BORCS8P1, RPS4XP15, RP11-701B6.1, AC098592.6, CYB5AP4, HMGB3P19, TPT1P2, CTD-2530H12.5, CTB-180A7.8, HMGN2P24, RPS3AP52, RPL19P18,
MRPS21P6, RPS24P1, RP11-174E22.2, RP11-52B19.1, RP1-13D10.5, HSPA8P15, RP11-439A17.5, PRELID3BP6, CTA-268H5.9, NDUFA3P6, AC097713.5, NDUFB4P3, UBL5P2, RP11-322E11.1, AC079776.4, RP11-496H15.2, RP11-93H12.3, RP11-172C16.4, RPS24P18, RP11-215P8.1, RP11-155G14.1, RP11-65E22.2, RP11-69L16.3, RP11-151H2.3, RPL5P15,
RPS7P8, PHB1P11, RP11-537E18.1, TFF1, RPS26P55, HSD3BP4, RPS18P1, COX6A1P3, RP11-15K19.2, RP3-334F4.2, CTD-2186M15.1, KRT18P29, RPS14P4, RP11-30M20.1, RPL19P13, PTPN20CP, NPM1P32, WDR82P1, MTND5P17, ATP5F1AP7, RPS4XP10, CTC-360G5.8, AC012065.5, RP11-32P22.1, NUTF2P3,
RPL35P9, RP3-347M6.2, NDUFB8P2, RP11-334E6.2, EIF4A1P8, RP11-112N19.2, RPL35AP31, CTD-2046J7.1, CTB-85P21.1, EEF1A1P21, SLC45A2, CCDC42, RPL21P111, EIF5P2, POLD2P1, CALM2P1, RP11-242D8.3, RP11-382N13.1, RP11-708H21.1, KNOP1P4, CHCHD3P3, SHISAL2B, GSTO3P, PPIAP28, RPL35P8,
RP13-235E23.1, RP11-709P2.1, RP11-29O6.2, ATP1B3P1, CTA-714B7.4, RP11-72B4.2, DDX3P3, RP11-446E24.4, BTF3P8, RPL23AP77, RP11-113C12.2, AC024082.3, RP5-1118D24.2, RPL21P126, NPM1P48, RP11-1085N6.1, USP17L6P, RP11-730A19.7, RP11-516A11.1, TPT1P1, AP000721.4, RP11-118F2.2, GAPDHP28, TPT1P7, RP11-62E14.2,
RPL18AP7, GJD4, RP11-271C24.3, TRAPPC2B, EEF1A1P32, AC013399.3, RPL22P11, RP11-462L8.2, XXBAC-BCX105D18.9, RPS3AP53, RP11-30K9.1, UBE2NL, HNRNPA1P13, HNRNPA1P67, RP11-422P24.9, RPS3AP12, RP11-1046B16.1, RPL29P22, RPL21P17, MTND1P22, NPM1P30, RNF138P1, RPS17P2, RP11-28P17.3, ATP5F1AP1,
TMEFF2, LA16C-306E5.1, RP11-335F8.2, SAAL1, RP13-580B18.1, MAP2K4P1, YTHDF2P1, RP11-481E4.1, KRT8P43, MAGOHB, RPL7P60, HTR3A, EIF4A1P6, MORF4, RP11-613C6.4, RP11-484D2.3, CRYBA1, SUMO2P7, NUDT10, HNRNPA1P61, RPS23P1, RP11-624D20.1, RP11-9D8.1, RPL3P9, RP11-532L16.1,
SIM1, RP11-57G10.1, RP11-459A10.1, GPR171, RPL23AP44, RPL5P25, KRT18P31, AKR1B1P7, RP11-91A18.1, CTD-2270N23.1, NPM1P52, AC017079.4, RP11-677N16.1, RPL6P2, RPS4XP21, TPI1P3, GAPDHP51, ZNF485, RP11-200A13.2, AC093107.7, MTND2P2, RP11-259P15.1, UQCRC2P1, RP11-294O2.1, RP11-534L20.4,
HNRNPA1P23, VDAC1P11, DYNC1I2, AC243756.1, CTD-3107M8.2, AC104308.2, ALKBH8, RP4-803A2.1, SNRNP48, MTND5P23, AC006042.8, DRG1, CTD-2036J7.1, RP11-16E18.1, RP11-173A6.2, TMA16, RPL7P12, CTB-70D19.1, HNRNPA1P70, CTD-2248H3.1, RP11-316K19.3, HHIPL1, RP11-497K15.1, PSAT1P1, RP11-690D19.1
